GO term: positive regulation of glycolytic process
Species: Canis lupus familiaris
Database: Gene Ontology annotations
Description: Any process that activates or increases the frequency, rate or extent of glycolysis.
Identifier: GO:0045821
Synonyms: up regulation of glycolysis; up-regulation of glycolysis; upregulation of glycolysis
Parent terms: is a regulation of glycolytic process; is a positive regulation of purine nucleotide catabolic process; is a positive regulation of carbohydrate metabolic process; is a positive regulation of ATP metabolic process
Regulates: positively regulates glycolytic process
Aspect: biological process
Evidence codes: IEA electronic annotation

Genes annotated directly: involved in, IEA (4):
- INS (insulin)
- MLXIPL (MLX interacting protein like)
- PRXL2C (peroxiredoxin like 2C)
- PSEN1 (presenilin 1)
